regulation of cellular response to stress
Gallus gallus, Gene Ontology annotations

Any process that modulates the frequency, rate or extent of a cellular response to stress. Cellular response to stress is a change in state or activity of a cell (in terms of movement, secretion, enzyme production, gene expression, etc.) as a result of a stimulus indicating the organism is under stress. The stress is usually, but not necessarily, exogenous (e.g. temperature, humidity, ionizing radiation).

Identifier: GO:0080135
Parent terms: is a regulation of cellular process; is a regulation of response to stress
Regulates: regulates cellular response to stress
Child terms with annotated genes: regulation of DNA repair (107); regulation of DNA damage response, signal transduction by p53 class mediator (20); regulation of stress-activated protein kinase signaling cascade (19); regulation of neuron projection regeneration (8); regulation of cellular response to osmotic stress (3); regulation of cellular response to heat (3); regulation of cellular response to hypoxia (6); regulation of cellular response to oxidative stress (9); regulation of intrinsic apoptotic signaling pathway in response to DNA damage (12); regulation of telomere maintenance in response to DNA damage (9); regulation of nitrosative stress-induced intrinsic apoptotic signaling pathway (2); regulation of response to endoplasmic reticulum stress (47); regulation of DNA damage checkpoint (7); regulation of SREBP signaling pathway (6)
Aspect: biological process
Evidence codes: IEA electronic annotation

Genes annotated directly: involved in, IEA (5):
- A0A8V1A7Z6
- CRHBP (corticotropin releasing hormone binding protein)
- DYRK3 (dual specificity tyrosine phosphorylation regulated kinase 3)
- HAPSTR1 (HUWE1 associated protein modifying stress responses)
- HYOU1 (hypoxia up-regulated 1)

Further genes annotated to more specific terms (228):
ATM EIF2AK2 FIGNL1 TMEM259 WDR76 F1NKG5 A0A8V0XUV6 PAQR3 LETM1 USP13 TWIST1 PTPRS PTPN1 THY1 MAP2K2 SETD7 LRRK2 MBTPS2 PARPBP SLF2 YEATS4 RIOX1 TAOK3 INO80D EPHA4
WDR48 DNAJA1 HERPUD1 SKP2 ING4 FICD RNF8 PINK1 UBQLN1 SMYD2 EYA1 PARG INPP5F SMCHD1 CLU USP19 EGLN1 PDCD10 FIRRM GCH1 TRIAP1 PPP4R3B ZBTB7B STK25 CHEK1
DDRGK1 STUB1 FIGNL2 VPS72 AMFR EYA2 SHLD2 EGFR TERF2IP RNF169 CD74 SLF1 SIRT1 HSF1 TP53BP1 CHCHD2 EIF2AK3 INO80C EPC2 FAS TRIM32 RTEL1 SPRING1 KLHL15 ZNF365
RNF126 BRCC3 TTI1 ABRAXAS1 CREBBP USP14 CAV1 NBN PLA2R1 TRIM28 AQP11 ERP29 NFE2L2 YY2 PPP4R2 TGFB2 FANCB UBXN2A HSPA5 EP400 COPS5 UIMC1 LOC101750560 OPA1 CDK9
LOC107049953 BRCA1 ATF6B RNFT1 RADX EFHD1 ACTL6A ACKR3 ATP7A FAM168A STK24 ABL1 C1QBP SIK2 SLC25A14 LPCAT3 PLK1 ANKRD1 CCDC117 DDX5 AGR2 MAP2K1 IER5 MDM2 EYA4
DEK RNFT2 SPIRE1 EEF1E1 PCNA KMT5B TAOK1 RAD50 BRE CHORDC1 ING3 POLQ ERN1 LOC107050692 CGAS PARK7 TIMELESS HDGFRP2 CD36 BABAM1 ZNF385A ATR SPRED1 RIF1 MAPKAP1
NFRKB SIGMAR1 MGMT COPS3 UFL1 ARL6IP5 RAD51AP1 INSIG2 SHISA5 AKT3 NCK1 INSIG1 PRKDC FOXM1 CNTF EYA3 ACTR8 MIF RAD51 PARK2 ERCC4 YBX3 OTUB1 FBXO18 NUDT16L1
MRE11 C1orf106 AXIN2 SCARF1 ERCC6 ACTR2 SPIRE2 DDIAS PIAS4 KDM1A USP1 HELQ POT1 PARP3 BRD8 PARP1 NR1H3 A0A8V0YFQ4 USP25 ETAA1 UBQLN4 SETD2 FEM1B C11orf54 QARS
ATAD3B BCL2L1 EP300 LOC107050103 PSMD10 HELB FOXO1 A0A8V0XY91 CREB3L4 NBR1 SHLD3 PIK3R1 FGF10 HDAC10 ATXN3 FBLN5 RNF168 KLHDC10 NPAS2 INO80 ATAD5 RPA2 PPP4R3A WFS1 NEK1
DDX11 MRGBP RFWD3
